hepatic megalocytosis
Rattus norvegicus, Rat Genome Database, Mammalian Phenotype annotations

a condition in which hepatocytes exhibit gross enlargement of cytoplasmic and nuclear volume without the formation of mitotic spindles and mitosis, potentially indicating irreversible injury

Identifier: MP:0031022
Parent terms: is a abnormal hepatocyte morphology

Genes whose perturbation gives this phenotype (1):
- Atp7b (ATPase copper transporting beta): PMID:11509115
